# DB

Organism: Homo sapiens
Source: Harmonizome dataset DepMap CRISPR Gene Dependency
Set type: cell line
Association: gene-cell line associations by sensitivity of cell line to gene knockdown
Measurement: relative cell proliferation

cell line derived from B-Cell Non-Hodgkin's Lymphoma Tumour (Cell Model Passports, SIDM00886)

Genes (1462):
ZCCHC4, ANKRD26, TOX, LEMD1, GNS, SLC12A4, ZNF100, MBD3L1, TRIM32, CAVIN4, ARSJ, ST18, CAPSL, LRRD1, TPMT, HPX, DAW1, GCNT2, LRRIQ3, SLC9A4, DEFA5, IL17RD, CAMK1D, ZDHHC14, ZNF711,
MLNR, FKBP7, SERPINB7, BANK1, KIAA1549L, VKORC1, FYCO1, NEK6, SGK2, TMEM145, OAS3, CMBL, PGM2, THAP8, C20orf96, MYOF, GATM, FNIP1, FAM89A, ST8SIA4, OR51A7, CSN3, CSMD1, FTL, CHD3,
SLC38A1, LDOC1, CYLC1, TCTN2, ZNF728, ADGRF4, SEL1L3, CBFA2T3, MPDZ, LGALSL, PTGR1, C18orf63, OSGIN2, TNN, NUTM2F, ERAP2, FAM53B, APOL2, ACTL10, OR4C11, MS4A4A, CHAC2, MAPRE2, SLC46A2, DFFA,
CCDC71L, IL15RA, CXorf65, KPNA5, DNAJC3, VAV1, OTOR, CCDC88C, ZDHHC1, TRIM6, FCGRT, RAG1, GALC, GLMP, LRRC70, CLDN10, PMS2, CPPED1, POU4F3, OTC, OR7D4, SEC61A2, CIMAP1C, GPR82, SIRPB2,
LPO, TSPAN6, OR6C70, FAHD1, NXF3, CROT, NRG4, GPRIN2, IL5RA, BCL2A1, CFAP96, TRIM5, MEF2B, NTSR2, FAP, LYPD4, SLC7A7, VWA3A, OR4E2, GPRC6A, DBT, SAR1B, TBCCD1, GGH, VSTM4,
PARP16, CDC20B, DNAJC5G, LRRC27, CCPG1, CXCL13, IFNA7, MAP3K12, SAT1, TAS2R16, ULK3, DECR1, BCL2, WDR5B, PSG8, TCF12, SLC12A5, TAFA1, IFNAR2, ROBO3, ARFIP2, SMPX, DUSP19, APOBEC3B, F2RL2,
ITCH, TMBIM1, PCDH12, KCNK12, GIMAP4, ZBTB8A, NTN4, TFF1, ZNF227, POU2F2, PSMA8, CTSC, LEAP2, PDE11A, BIVM, CEP57L1, SPPL2A, HSDL2, MELTF, CSRNP3, IRF8, SERPINB3, LMBRD1, ABLIM1, HTR1F,
RALY, DMXL1, CEACAM3, HSPB1, PCCA, KRTAP26-1, NBEAL1, PSMB9, PRM2, AGPAT1, CLDN3, HLA-DPA1, ABI3, ERCC6, STPG1, FSCB, KIF9, SUSD1, TAS2R50, INVS, RP1, TARBP1, POU2AF1, SLC48A1, OSTN,
CCDC182, SULF1, ZNF714, PAQR5, ANO9, RADX, FAM111B, IL4I1, ZNF134, ATP9A, GNAI1, ZMYND12, OR8K5, KRTAP22-1, ZNF415, DGAT2, FGA, KHDRBS2, FLVCR1, ZNF253, TBCEL, IL21, SLC25A43, AFF2, MKX,
ZBED11, CAMKK1, NUDT6, SYTL5, GRIK5, STMN4, BMP1, SMARCA1, C21orf91, STK17B, KHNYN, FRMPD1, SHKBP1, EBF1, TMEM232, IL18R1, RGS11, SERINC5, SPATC1L, OR56A1, FGD4, PCCB, CD37, DSG1, BTRC,
BRINP2, RASGRP1, ABHD3, C6orf52, CCN3, IL20, LRRC36, AGTRAP, SPINK13, NLRP11, SLC22A1, C11orf42, CYRIA, ADRA2B, UNG, TMTC2, FBXO45, GCLM, LAMB4, MYH10, SNX16, CST1, CC2D2B, TGIF2LX, SULT1A2,
MS4A6E, KIF6, ZNF700, SHISA9, CARNS1, TNRC6A, OR1L4, PDXDC1, SIGLEC6, FAN1, ZNF284, DNAAF9, CPEB2, ITSN2, PGRMC1, BTBD10, STEAP2, SMIM29, FGF13, IDO1, ATP8B3, USP6NL, ZNF557, CLEC18B, HAVCR1,
CEMIP, OFD1, GRM7, BMAL1, GSTA5, VSNL1, RDX, PEAK1, PLD6, CAMK2A, RRAGB, IFT43, ASNSD1, SLFN12, IL1RAP, B4GALT2, CLTCL1, RASSF6, OR5P3, C18orf54, KCNN2, NSUN6, CYTH4, ZNF816, LAYN,
COL6A3, ROCK1, OLFM3, DES, XKR9, CDK13, KDR, ZC3H7B, C1QTNF7, DOCK11, SLC22A2, CDK2AP2, OR5H15, ZNF506, CA6, TP53INP2, RESF1, PAPPA, RBM26, NEK7, WBP2NL, DHRS7B, GNPDA2, ZNF454, GCNT4,
ALDH3A2, SH3GL1, RABL6, ANGPT2, HDHD2, HEATR4, JPT2, UPK2, ATP13A4, TTC8, GARNL3, ADH7, SIKE1, OR6C75, SUMO3, IGSF3, OPALIN, WDR17, SPRY2, RNF19B, DUSP16, ATG13, LEPROT, C3, PTGES,
GPR155, DMAC2L, OR51B6, SGK3, LMX1A, METTL6, NR5A1, GAS2, C7orf33, KLRB1, RAD18, KRIT1, ZNF41, CBLL2, TEX26, PANX3, ZNF266, TRIM47, MS4A10, GALNT8, GSTP1, PRLHR, GYPE, MT1M, KIFC3,
SYPL1, RBM15B, N4BP2L2, UBAP2, MGAT4A, DRC9, YTHDC2, ANKRD45, LNPEP, PSME4, LCA5L, HLA-DQA2, TFDP2, PLN, CRTC1, AADACL4, S100Z, VAMP2, CCRL2, ZNF17, CGRRF1, CEACAM5, CALCA, MAGEB6, SLX4IP,
TREX1, SVOPL, SSTR5, CSTA, KCNE1, LHFPL5, PTPN20, FPGT, ME1, VPS26B, PCGF5, MRTFB, YAF2, SRM, ERCC6L2, VAX2, NCOA1, DNAJA4, SLC25A13, MUC17, NEO1, PDP2, OTOL1, TREM1, OOSP2,
ITGB8, ARMH2, NFKBIA, HOXA1, CACNG2, UCP1, C11orf58, KLHL27, FSTL5, TAOK1, FRMD4B, WIPF2, U2AF1L4, BAIAP3, SCN1B, MBNL2, COL14A1, TUSC2, FAM9C, FAIM, ZNF793, CST8, SYNGR1, TMEM156, CT47B1,
CSPP1, DNAJC5B, NRN1, ODF1, MYO18A, PHKG2, SCIMP, IL18, PFKL, MUCL1, LIPE, ALB, L3MBTL4, CILP, RPS6KC1, H1-10, DDIT4L, SLC25A39, C7orf57, IL12RB2, SPAM1, FBXO28, ZNF780B, PIWIL3, FOXP2,
CPXM1, USP51, PHLPP1, PEX2, DCT, RAB39A, AKAP19, ARHGAP36, DCD, CITED2, MAGED1, PIK3R1, CPLANE2, PGRMC2, BCHE, ATG14, PCDHA6, ARHGEF2, ZNF562, ARL6IP6, KIR3DL3, PUDP, PCDHGC3, LILRB1, ZNF354B,
ZNF418, SPATA16, GKAP1, ARSK, ZNF486, PRAG1, HAL, ZSCAN5A, CACNA2D1, HYI, CIMAP1D, S1PR5, MTA1, SLC20A2, CD200R1, ZNF799, C9orf153, ZCCHC24, PTPN4, OR5M3, TOGARAM1, PRODH, KRTAP22-2, C18orf32, KLHDC10,
PILRB, CLSTN3, CALHM6, ARHGAP1, VIPAS39, PLEKHJ1, ZPLD1, SERPINA3, COL24A1, EFCAB14, IFNAR1, SELE, NOX4, ITIH3, TRAF3IP2, ZNF597, FHIT, ANO4, DISP1, TMEM38A, SLC35A4, TEKT3, TRPM5, ARFGEF1, B4GALT3,
AUNIP, AKAP8L, SUCLG2, KLHL13, OR1L1, PIP4P1, KDM4C, ZNF567, USP20, HIF1AN, CCNT1, B9D2, COXFA4L3, SHC3, AQP10, TCEANC, CYP3A4, OR52W1, HOXD10, UPB1, HIC1, STS, MTTP, SULT6B1, PLPPR4,
USP47, SPI1, ZNF550, APOBEC3H, EPHA2, KBTBD7, TAS2R19, ZFP90, POLL, LRRTM4, ADAM28, SERTM1, XKR7, HDHD5, CCDC110, ZFYVE16, ZNF98, OXGR1, LRRC75B, IGSF22, FUT5, TOR1AIP1, MS4A13, MED13, LAMA5,
STX1A, MTMR7, USF3, USP44, THNSL2, SLC37A3, RAD51AP2, CXorf58, MAS1L, PPIAL4G, SMPDL3A, PDE7A, CFAP157, BROX, OR4P4, LYL1, PPARGC1A, ZNF114, TLE2, PRRX2, PLEKHF2, HDIP1, SLC2A14, GLS, FMO2,
UNC45B, SLC43A3, PRICKLE1, DCTPP1, ROCK2, OR4A16, RNF128, KPRP, RAPGEF5, HACE1, SIGLEC10, EDIL3, RIOK3, ZNF610, PHKA1, SLC15A1, TTC17, ZC3H12B, MTMR12, NT5DC1, BCL6, TPSD1, DTHD1, WNT8B, TIPE3,
TAS2R10, LRRK2, SLC17A4, SLC35A3, HTR1A, FGF7, UVSSA, TSPAN1, C6orf132, ARHGEF3, MOB3A, IFI44, OR6C3, PLCL2, ZMYM1, GPR75, PIP4P2, GUCY1A1, NUP210, STRN4, IDH1, CLCN1, CASP1, DNAJB5, NPTX2,
PROM2, METTL27, ESX1, TLR6, CLK1, TXNDC2, TTC7A, DNAJC18, MDP1, NRG1, PEMT, LAIR1, MCU, POLR3G, GASK1B, PKD2L2, CNPY1, TSLP, REPIN1, XDH, RAB2B, USP53, TXK, SYNJ1, SEL1L2,
PTP4A2, GARIN6, OR5AU1, IL9, KDELR1, GMIP, KDM4E, F9, TAF7L, ZC3H6, METTL2A, WWP2, ASAH2, SLC12A8, SPINK9, PTK6, CFAP44, ERBB4, ATMIN, TRIM46, CNOT6L, ANXA11, KCNB1, FNBP1L, GOT1L1,
OR9G1, ZSCAN9, ZNF808, SLC16A4, SLC30A4, ERCC5, OR8I2, CARMIL2, PPP1R42, ACTL7B, CNIH4, MSRA, FAHD2B, GCC2, MINDY4, GNG12, PANK2, HSD17B14, VPS26A, TBX5, TNFAIP1, KLHL14, CSGALNACT2, ZP3, EDEM3,
ZNF329, TPTE2, RUNX1T1, USP50, OR8D4, BRI3, KLHDC9, WIPI1, FDFT1, SLF2, VSX1, VLDLR, KRT5, CFC1B, OR13H1, ANTXRL, POLK, SFT2D1, KIF17, SLC8A1, TRIM21, FAR1, NOAZFP, GLTP, TM7SF3,
CIDEB, OR4C12, RNASEL, CHMP4C, TMEM121B, H1-6, ASIC5, ZNF628, ZBTB37, DNAH3, STK39, EZH2, POLQ, SDC1, PPP1R16B, NTF4, RAB37, CUBN, KRTAP10-1, MSMB, BATF2, PRMT6, SLC25A42, TOR1AIP2, IFNA6,
LZTS3, CRIP1, TMEM260, IL4, GRIA2, ETV1, IL23A, DNAJB11, PCGF6, SLFN11, WASHC2C, MIER3, TMEM60, ZNF181, PLEKHG6, COL21A1, CD1A, ARG1, TP73, VWDE, C1orf53, TBX10, SEC24A, STARD4, BSPRY,
STAP1, LMO7, ZNF729, KCNG4, KRT10, LSM14B, ARMCX1, SMAD9, SORL1, GPR87, POLR1D, PRAMEF1, RIMKLA, LIPM, SCML2, NT5C2, ENDOG, ELOVL7, MAB21L3, FAM219B, LMOD2, HOMEZ, ATG10, ZNF32, ANO8,
TAF15, WASHC3, OGN, UHRF2, STT3B, NAA16, SMCHD1, HRG, ATG4D, PCED1A, MTMR8, CGB7, NCF1, MT1X, KRTAP5-10, PHIP, ZNF322, TMEM135, CNIH2, SPIDR, IGSF1, ZNF586, ZBTB42, UBE2E3, SLC14A2,
KAT2B, ST7, RUFY3, ZFHX4, OR13C3, SNX2, ADH4, ANKRD50, C1QA, CHIC2, PAGE4, ZNF92, CDK5RAP1, ARL14EPL, APOBEC2, SIAE, SPOPL, LEO1, WDTC1, AIRE, HES2, TMX1, MTMR6, VAMP1, NUMBL,
GHRL, SLC2A5, TREML4, NCR3LG1, FOXC1, DYRK1A, TPD52L1, GLIPR1, SNTG2, ISM1, TTLL12, FAM135A, OSBPL3, SEC22C, OR10A7, ZFP1, PTPN3, PROSER2, EIF4EBP2, GABRA2, SLC6A6, CSKMT, ZNF211, ELOVL2, OR2T6,
CDK19, PAX5, TJP2, FAM162A, DCAF12L1, ARHGEF5, ABCB11, PCDH15, RS1, DNAJB12, OR10J1, DERL2, ZC2HC1A, TMX4, MTFR1L, RTL5, SPRR4, CPN1, NUDT12, CDH19, ITGAL, OGDHL, FBXO40, EFR3B, SLC19A3,
ZNF273, SLC49A4, PLA2G6, OR4D9, KCNMB3, KDM7A, LRBA, POLI, CORO6, BACE1, TAS2R4, UBE4B, FAM186A, SELENOS, MT1G, MAMDC4, ACAP1, MAGI1, MAML2, MTSS1, H4C13, TSHR, IL9R, RAB4A, MAP3K4,
UNK, ME2, NDEL1, DCAF16, GP5, VPS9D1, TCP11L1, TMBIM4, LRRC3C, CP, RTCA, APLP2, PICK1, TMPRSS11F, TMEM102, MAMLD1, CIRBP, SLC27A4, KIAA1143, LEPR, P2RY2, MGAT3, SUB1, SUSD2, ELMO1,
SPATA22, TMEM17, NRN1L, SCGN, ZNF446, QTGAL, JADE2, SUPT20H, ZFAND3, LGR5, FBXL13, CPNE3, RAB21, MT3, PLEKHG7, OR8B2, DIPK1A, CIMIP2A, HEXB, MBD2, FBN3, SH2D3A, NHLRC3, SLAMF9, FAM216A,
ATP1B4, LRRC34, BST2, BBOF1, ZNF549, TMEM192, SFI1, RAD9B, ZBP1, RALA, UBD, IL6, GUF1, PDE6D, NTAN1, ANTKMT, DNAJC25, C8orf48, JTB, PRAMEF2, PDCD1LG2, AFM, TADA2B, APBA2, CHKA,
ASPA, GOLM1, ARRDC5, SVBP, VDR, FRK, OR6C65, HSD17B13, VSTM1, KIAA0232, E2F1, SH3KBP1, IQSEC3, LIX1L, DDHD2, IRGQ, MAP2K2, FAM185A, SLC25A14, P2RY6, TXNDC8, SPSB2, FAM171B, DYNC2H1, NKIRAS1,
AGAP1, NAP1L3, ATP1B3, MYOT, TMED7, YWHAH, ZNF19, TCAIM, ZNF528, RAVER1, ZEB1, NDFIP1, GJB7, OSBP2, CPS1, EZH1, ZNF766, ZUP1, ABCA12, AP4S1, ZNF182, PDZD4, HSD17B3, SAMD9L, ITSN1,
LDLRAD1, CKLF, CTSA, DACT1, TADA1, MRAP2, PNPLA7, MIEN1, CTNNAL1, TCEAL1, MC2R, CRYGS, PPP2R2C, FOXD2, OR51E2, OR7G2, SOWAHD, CNDP2, KLHL1, GPR63, LAG3, EGFLAM, ITK, ODF4, PPL,
CRX, EFEMP2, CMC2, MAP2, EVX2, CMTM6, OR2T4, HNF4G, CBARP, OR2T2, NLGN4X, ZNF792, NAXD, MCCC2, ECHDC3, POU5F2, SLC25A18, RAB39B, TRPM4, NMNAT1, YWHAG, C4orf36, MAP9, LAPTM4A, DYNC2LI1,
ALDH1A2, SLC28A2, NECAB3, RFX5, MOS, RAB25, KIR2DL1, SEC22A, LMBRD2, TRPM6, RGSL1, CMIP, FAM209B, ZCCHC18, LCTL, BDH1, OR7E24, CBX6, ELF5, LAMP2, ECHDC2, WDR47, FAM47C, NOD2, PCDHB10,
TMEM100, PANX2, DAPK1, TTC39B, SERTAD4, LYSMD1, ORM1, GNAL, STKLD1, NUDT22, TSTD1, LY6G5C, ACADS, DOP1A, KRTAP10-8, BCL11A, ZNF587, TAS2R14, SLC7A1, CCDC146, CEACAM7, SAG, OR5K4, PXMP4, PCDHGA6,
MUC7, FARP2, IBTK, ATP5MC1, NTAQ1, LDHC, DHRS4L2, MATN4, MANEA, MLLT6, OAZ1, MAPDA, MEIS1, EFCAB7, ZMYND8, ZBTB33, TPPP2, ACSL4, SKAP2, ZIM3, RAB3IP, PARK7, OR2T29, ZC3H11D, ARHGAP44,
MBNL1, MUTYH, SLC1A4, KRT34, APOBEC1, PDIK1L, RGS7, NCOA3, CASD1, SLAMF6, ALOX5AP, MRI1, CIB2, SLC16A7, RNF220, UBE2J2, ZMIZ1, KATNAL2, ADRA2A, OR5M11, ZNF256, CCND3, ADAMDEC1, KMT5B, HDAC9,
SYTL2, TOP6BL, FBXO7, PSPC1, MKKS, MB21D2, OR13C2, GNGT1, ARFGAP3, TMPRSS15, TRDN, CCDC81, QTRT1, CLEC3A, KMT2A, DUS4L, BLID, ZNF334, CTXN1, LARP1B, KRTAP19-7, NISCH, HPGDS, EED, KIF27,
CCNDBP1, GIPC1, OR13C8, ZSCAN23, BBX, PRSS48, RHOT1, ACADSB, COX8A, SACK1C, GON7, CDH8, MEN1, CSK, GUCA1C, GPR22, GDPD1, SEZ6L2, IL13RA2, ARFIP1, ZBTB26, CCR1, ANKIB1, MAGEC3, IFRD1,
ZNF568, OVCA2, LAMTOR5, ZSWIM6, RASSF3, IL22RA1, CALHM1, SUFU, CSTPP1, MEOX1, PRSS38, SOX30, TMEM266, SCN9A, H1-5, SERINC3, SLC12A1, SSX5, HPS5, EMILIN3, GTSE1, OR6B2, KCTD21, MAP3K2, CDHR5,
HPSE2, MLANA, UGT3A1, SDF2, GPBP1, TIGD4, ACSS1, REL, MASP2, NOTCH2, SMCO1, SLC37A1, DEFB132, DUSP18, WASF1, DTNBP1, BPIFA3, SLC18A1, AP4E1, CEACAM1, ADAMTS13, SULT1E1, ASB2, WBP2, PTS,
H3C12, GLG1, ZNF45, POGLUT3, KYNU, RSRC2, MAPK10, RASA3, NOTCH1, TLCD1, GPR15LG, PROS1, IL20RA, STOX1, MED23, KRT20, ZNF879, DEFB131A, SPATA31F1, PRR4, PPP1R3B, ICOSLG, ZNF91, WIPI2, COL4A2,
PEX1, DENND5B, BRWD1, CBX1, GPATCH11, GOLGA6L6, FMC1, INHBB, PCDHGC5, ZSCAN1, MZF1, CLEC12A, SPAG8, MYLK, RHBDD1, GLB1L, ICA1, MRO, UBR7, GPR176, RIBC1, KLHL2, CYFIP1, ULK2, SIGLEC11,
CCN5, MKS1, MAPK14, YY1AP1, MGST3, TSC2, RNF125, THBS1, ZIC5, TAS2R46, TAF4B, C1QTNF1, YLPM1, ATXN7L3B, ZBTB7A, SLFNL1, UBXN1, MBNL3, TRIM34, DEFB113, DLGAP2, BCKDHB, TTC22, ZNF845, NECTIN3,
TMEM86A, OCEL1, G6PC3, AP3B1, IFNA1, SLC30A8, ABHD2, CYP26C1, SPDYA, ZNF638, ACHE, ADHFE1

Link: https://depmap.org/portal/cell_line/ACH-000334
